# 1-aminocyclopropane-1-carboxylate synthase activity

Organism: Arabidopsis thaliana
Source: Gene Ontology annotations
Aspect: molecular function
Evidence codes: IBA biological aspect of ancestor; IDA direct assay; IEA electronic annotation; IMP mutant phenotype; ISS sequence or structural similarity

Catalysis of the reaction: S-adenosyl-L-methionine = 1-aminocyclopropane-1-carboxylate + S-methyl-5'-thioadenosine + H+. 1-aminocyclopropane-1-carboxylate (ACC) is a direct precursor of ethylene biosynthesis.

Genes annotated directly (8):
- ACS4 (1-aminocyclopropane-1-carboxylate synthase 4): enables, IDA PMID:12968022; IDA PMID:7642574; IEA
- ACS5 (ACC synthase 5): enables, IDA PMID:12968022; IMP PMID:9539813; IEA; IBA
- ACS11 (1-aminocyclopropane-1-carboxylate synthase 11): enables, IDA PMID:12968022; IEA; IBA
- ACS2 (1-amino-cyclopropane-1-carboxylate synthase 2): enables, IDA PMID:12968022; IDA PMID:8566772; IEA
- ACS7 (1-amino-cyclopropane-1-carboxylate synthase 7): enables, IDA PMID:12968022; IEA
- ACS9 (1-aminocyclopropane-1-carboxylate synthase 9): enables, IDA PMID:12968022; IEA; IBA
- ACS6 (1-aminocyclopropane-1-carboxylic acid (acc) synthase 6): enables, IDA PMID:12968022; IEA; ISS PMID:10080689
- ACS8 (1-amino-cyclopropane-1-carboxylate synthase 8): enables, IDA PMID:12968022; IEA; ISS PMID:7642574

Shown not to apply (3):
- ACS12 (1-amino-cyclopropane-1-carboxylate synthase 12): enables, IDA PMID:12968022
- ACS10 (ACC synthase 10): enables, IDA PMID:12968022
- ACS1 (ACC synthase 1): enables, IDA PMID:8566772

Identifier: GO:0016847
Parent terms: is a carbon-sulfur lyase activity
